microRNA set: Chromosome 5
Species: Arabidopsis thaliana
Database: miEAA, miRBase Chromosomes mature

microRNAs (103):
ath-miR10515, ath-miR156d-3p, ath-miR156d-5p, ath-miR156e, ath-miR156f-3p, ath-miR156f-5p, ath-miR156h, ath-miR160c-3p, ath-miR160c-5p, ath-miR162a-3p, ath-miR162a-5p, ath-miR162b-3p, ath-miR162b-5p, ath-miR164b-3p, ath-miR164b-5p, ath-miR164c-3p, ath-miR164c-5p, ath-miR166c, ath-miR166d, ath-miR166e-3p, ath-miR166e-5p, ath-miR166f, ath-miR166g, ath-miR168b-3p, ath-miR168b-5p,
ath-miR169b-3p, ath-miR169b-5p, ath-miR169c, ath-miR170-3p, ath-miR170-5p, ath-miR172b-3p, ath-miR172b-5p, ath-miR172e-3p, ath-miR172e-5p, ath-miR1888a, ath-miR2111b-3p, ath-miR2111b-5p, ath-miR2937, ath-miR2938, ath-miR2939, ath-miR319b, ath-miR3434-3p, ath-miR3434-5p, ath-miR390b-3p, ath-miR390b-5p, ath-miR391-3p, ath-miR391-5p, ath-miR3933, ath-miR396b-3p, ath-miR396b-5p,
ath-miR398b-3p, ath-miR398b-5p, ath-miR398c-3p, ath-miR398c-5p, ath-miR399c-3p, ath-miR399c-5p, ath-miR405b, ath-miR420, ath-miR4243, ath-miR4245, ath-miR5015, ath-miR5027, ath-miR5029, ath-miR5628, ath-miR5629, ath-miR5631, ath-miR5635a, ath-miR5638b, ath-miR5641, ath-miR5643a, ath-miR5643b, ath-miR5644, ath-miR5645f, ath-miR5657, ath-miR5659,
ath-miR5665, ath-miR5998a, ath-miR5998b, ath-miR8167d, ath-miR8167e, ath-miR8167f, ath-miR8173, ath-miR8177, ath-miR8181, ath-miR8184, ath-miR822-3p, ath-miR822-5p, ath-miR834, ath-miR848, ath-miR854a, ath-miR854b, ath-miR854c, ath-miR854d, ath-miR854e, ath-miR860, ath-miR865-3p, ath-miR865-5p, ath-miR866-3p, ath-miR866-5p, ath-miR869.1,
ath-miR869.2, ath-miR870-3p, ath-miR870-5p
